# GO0004435 phosphatidylinositol phospholipase c activity

Organism: Homo sapiens
Source: miEAA, miRWalk GO mature

microRNAs (32):
hsa-let-7b-5p hsa-miR-1-3p hsa-miR-107 hsa-miR-125a-5p hsa-miR-135b-5p hsa-miR-148a-3p hsa-miR-148b-3p hsa-miR-181a-5p hsa-miR-1914-3p hsa-miR-192-5p hsa-miR-197-3p hsa-miR-200c-3p hsa-miR-203a-3p hsa-miR-21-5p hsa-miR-215-5p hsa-miR-22-3p hsa-miR-224-5p hsa-miR-26b-5p hsa-miR-27b-3p hsa-miR-296-3p hsa-miR-30c-5p hsa-mir-31 hsa-miR-31-5p hsa-miR-320a-3p hsa-miR-331-3p
hsa-miR-335-5p hsa-miR-34a-5p hsa-miR-423-5p hsa-miR-744-3p hsa-miR-9-5p hsa-miR-92a-3p hsa-miR-98-5p
